# keratinocyte differentiation (GO:0030216)

Organism: Danio rerio
Source: FishEnrichr library GO Biological Process GeneRIF Predicted zscore
Set type: genes predicted for the term from their co-expression with genes already linked to it

Genes (76):
- ackr3b (atypical chemokine receptor 3b)
- ajuba (ajuba LIM protein)
- akt2 (AKT serine/threonine kinase 2)
- alcamb (activated leukocyte cell adhesion molecule b)
- amotl2a (angiomotin like 2a)
- anxa3a (annexin A3a)
- aqp3a (aquaporin 3a)
- arf1 (ARF GTPase 1)
- cav1 (caveolin 1)
- cd2ap (CD2 associated protein)
- cdh1 (cadherin 1, type 1, E-cadherin (epithelial))
- cemip2 (cell migration inducing hyaluronidase 2)
- cfl1l (cofilin 1 (non-muscle), like)
- chd8 (chromodomain helicase DNA binding protein 8)
- cldnb (claudin b)
- col1a1b (collagen, type I, alpha 1b)
- creb3l2 (cAMP responsive element binding protein 3 like 2)
- csnk1da (casein kinase 1, delta a)
- ctnna1 (catenin alpha 1)
- cxadr (CXADR cell adhesion molecule)
- cyp26a1 (cytochrome P450 family 26 subfamily A member 1)
- dlx3b (distal-less homeobox 3b)
- dusp6 (dual specificity phosphatase 6)
- dvl2 (dishevelled segment polarity protein 2)
- elavl1a (ELAV like RNA binding protein 1a)
- elovl7b (ELOVL fatty acid elongase 7b)
- epcam (epithelial cell adhesion molecule)
- erbb3a (erb-b2 receptor tyrosine kinase 3a)
- fbl (fibrillarin rRNA 2'-O-methyltransferase)
- fgfr1a (fibroblast growth factor receptor 1a)
- foxq1a (forkhead box Q1a)
- foxq1b (forkhead box Q1b)
- ftr82 (finTRIM family, member 82)
- gcm2 (GCM transcription factor 2)
- gpc4 (glypican 4)
- grhl1 (grainyhead like transcription factor 1)
- grhl3 (grainyhead like transcription factor 3)
- gspt1l (G1 to S phase transition 1, like)
- inppl1a (inositol polyphosphate phosphatase like 1a)
- ippk (inositol-pentakisphosphate 2-kinase)
- ism1 (isthmin 1)
- itpr3 (inositol 1,4,5-trisphosphate receptor, type 3)
- jupa (junction plakoglobin a)
- klf17 (KLF transcription factor 17)
- krt8 (keratin 8)
- lamb1a (laminin subunit beta 1a)
- lum (lumican)
- myh9a (myosin, heavy chain 9a, non-muscle)
- myo5b (myosin VB)
- net1 (neuroepithelial cell transforming 1)
- nox1 (NADPH oxidase 1)
- pak2a (p21 protein (Cdc42/Rac)-activated kinase 2a)
- panx1a (pannexin 1a)
- pard6gb (par-6 family cell polarity regulator gamma b)
- plxnb2a.1 (plexin b2a, tandem duplicate 1)
- prpf8 (pre-mRNA processing factor 8)
- ptbp1a (polypyrimidine tract binding protein 1a)
- ptgdsb.1 (prostaglandin D2 synthase b, tandem duplicate 1)
- ror2 (receptor tyrosine kinase-like orphan receptor 2)
- slc16a1b (solute carrier family 16 member 1b)
- slc26a2 (solute carrier family 26 member 2)
- smo (smoothened, frizzled class receptor)
- snai1a (snail family zinc finger 1a)
- tdgf1 (teratocarcinoma-derived growth factor 1)
- tfap2c (transcription factor AP-2 gamma (activating enhancer binding protein 2 gamma))
- tjp3 (tight junction protein 3)
- tmprss4a (transmembrane serine protease 4a)
- tp53bp2a (tumor protein p53 binding protein, 2a)
- tp63 (tumor protein p63)
- vangl2 (VANGL planar cell polarity protein 2)
- vclb (vinculin b)
- wee1 (WEE1 G2 checkpoint kinase)
- wls (Wnt ligand secretion mediator)
- wnt5b (wingless-type MMTV integration site family, member 5b)
- yap1 (Yes1 associated transcriptional regulator)
- ybx1 (Y box binding protein 1)
